# StemCell_Gelman04_26genes

Organism: Homo sapiens
Source: GeneSigDB
Tissue: Stem Cell
Study organism: Human
Platform: Agilent Array (custom)
Source paper: PMID 15361835, Table11

Table 1. List of the cell surface and secreted protein genes identified by two or more putative GSEs in the apoptosis screen a Relative mRNA expression determined by Agilent microarray hybridization. Average intensity of the signal for a specific oligonucleotide probe 1 and probe 2 was normalized to the average intensity of the signal from the two -2-microglobulin (B2M) probes

Genes (25):
ITGA3, SLC5A6, APP, FBN2, CD81, STC2, PMEL, BST2, COL4A2, IGF2R, DBI, SLC31A1, NOB1, APLP2, IK, PDAP1, ENSA, XPR1, L1CAM, GFER, HDGF, PRNP, NRP1, PTMA, CD63
